# increased replication fork pausing at highly transcribed RNA polymerase II genes

Organism: Schizosaccharomyces pombe
Source: PomBase single-locus phenotype annotations

A cellular process phenotype observed in the vegetative growth phase of the life cycle in which replication fork pausing occurs to a greater extent than normal in regions where RNA polymerase II actively transcribes genes.

Genes whose perturbation gives this phenotype (1):
- pfh1 (DNA repair and recombination protein): pfh1+ (wild_type, Knockdown, Chromatin immunoprecipitation experiment) PMID:27611590

Identifier: FYPO:0005765
Synonyms: increased replication fork pausing at highly transcribed RNA polymerase II genes during vegetative growth
Parent terms: is a decreased rate of mitotic DNA replication elongation at highly transcribed RNA polymerase II genes; is a increased replication fork pausing
